Gene set: MP_INCREASED_AEROBIC_RUNNING_CAPACITY
Species: Mus musculus
Database: MSigDB 2026.2.Mm, Mammalian Phenotype Ontology
Description: greater ability to run at defined speeds and/or distances compared to controls
Exact source: MP:0003060

Members (5):
- Actn3 (actinin alpha 3)
- Calm1 (calmodulin 1)
- Hba-a1 (hemoglobin alpha, adult chain 1)
- Slc25a25 (solute carrier family 25 (mitochondrial carrier, phosphate carrier), member 25)
- Cd163 (CD163 antigen)
